# BL7356 (WDR89)

Organism: Homo sapiens
Source: Harmonizome dataset NURSA Protein Complexes
Set type: protein complex
Association: protein-protein complex associations by identification of protein in complex recovered using IP-MS
Measurement: protein complex by immuno-precipitation followed by mass spectrometry

Genes (89):
ARHGEF7, RPL13, POLDIP3, NPM1, YBX1, DRC10, URB2, HSP90AA1, PABPC1L, EXOSC4, TUBB, DLGAP5, TARDBP, HSPB1, RPS8, TPR, CCT5, HSPA1B, FNBP4, DCTD, UBN1, TUBB6, CCT3, TUBA3E, UBN2,
ACTG2, GNL2, HSPA2, GIT1, DNAH5, RPL7, LMNA, UBQLN4, PRKDC, PABPC1, RBM15, EML4, SGO1, HSPA8, PARP1, CCT4, TOP2B, PABPC4, PAIP1, HSPA9, MKI67, HNRNPM, MAD1L1, ACTG1, VIM,
HSPA6, TUBA1C, WTAP, RPLP0, ARHGEF6, TOP2A, DDX17, HIRA, GIT2, URB1, HNRNPU, U2AF2, C4B, TUBA4A, XPO7, DDX51, DDX21, TOP1, HSPA5, MDC1, PAK2, CCT8, CCT2, WDR89, CCDC6,
CABIN1, RBBP7, TOP1MT, PABPC3, CCT6A, TUBB2A, KPNB1, NUMA1, NOL8, RPL11, CDC5L, H2AC7, TUBB4B, FLNA
